Organism: Homo sapiens
Source: Enrichr library HuBMAP ASCT plus B augmented w RNAseq Coexpression
Set type: marker genes of a cell type
Resource: https://hubmapconsortium.github.io/ccf-asct-reporter/

Genes (99):
- ACRBP (acrosin binding protein)
- ADGRE1 (adhesion G protein-coupled receptor E1)
- ADGRE3 (adhesion G protein-coupled receptor E3)
- AHSP (alpha hemoglobin stabilizing protein)
- ALAS2 (5'-aminolevulinate synthase 2)
- APOBEC3A (apolipoprotein B mRNA editing enzyme catalytic subunit 3A)
- BEND2 (BEN domain containing 2)
- BIN2 (bridging integrator 2)
- C11orf21 (chromosome 11 open reading frame 21)
- C19orf38 (chromosome 19 open reading frame 38)
- CABP5 (calcium binding protein 5)
- CAVIN2 (caveolae associated protein 2)
- CD244 (CD244 molecule)
- CD300E (CD300e molecule)
- CD300LB (CD300 molecule like family member b)
- CD300LF (CD300 molecule like family member f)
- CEACAM3 (CEA cell adhesion molecule 3)
- CEACAM4 (CEA cell adhesion molecule 4)
- CFP (complement factor properdin)
- CLC (Charcot-Leyden crystal galectin)
- CLEC12A (C-type lectin domain family 12 member A)
- CLEC1B (C-type lectin domain family 1 member B)
- CLEC4D (C-type lectin domain family 4 member D)
- CMTM2 (CKLF like MARVEL transmembrane domain containing 2)
- CSF3R (colony stimulating factor 3 receptor)
- CST7 (cystatin F)
- CTSW (cathepsin W)
- CXCR1 (C-X-C motif chemokine receptor 1)
- CXCR2 (C-X-C motif chemokine receptor 2)
- CXCR2P1 (C-X-C motif chemokine receptor 2 pseudogene 1)
- DDX11L10 (DEAD/H-box helicase 11 like 10 (pseudogene))
- DEFA1 (defensin alpha 1)
- DEFA3 (defensin alpha 3)
- DOK2 (docking protein 2)
- DPEP2 (dipeptidase 2)
- EPB42 (erythrocyte membrane protein band 4.2)
- FCER1G (Fc epsilon receptor Ig)
- FCGR3B (Fc gamma receptor IIIb)
- FCN1 (ficolin 1)
- FCRL6 (Fc receptor like 6)
- FGR (FGR proto-oncogene, Src family tyrosine kinase)
- FPR1 (formyl peptide receptor 1)
- FPR2 (formyl peptide receptor 2)
- GAPT (GRB2 binding adaptor protein, transmembrane)
- GATA1 (GATA binding protein 1)
- GFI1B (growth factor independent 1B transcriptional repressor)
- GNLY (granulysin)
- GP5 (glycoprotein V platelet)
- GP9 (glycoprotein IX platelet)
- GRAP2 (GRB2 related adaptor protein 2)
- GZMH (granzyme H)
- HBM (hemoglobin subunit mu)
- HK3 (hexokinase 3)
- IL18RAP (interleukin 18 receptor accessory protein)
- ITGA2B (integrin subunit alpha 2b)
- KLRF1 (killer cell lectin like receptor F1)
- LAT (linker for activation of T cells)
- LGALS12 (galectin 12)
- LILRA1 (leukocyte immunoglobulin like receptor A1)
- LILRA2 (leukocyte immunoglobulin like receptor A2)
- LILRA3 (leukocyte immunoglobulin like receptor A3)
- LILRA5 (leukocyte immunoglobulin like receptor A5)
- LILRB2 (leukocyte immunoglobulin like receptor B2)
- LRRC25 (leucine rich repeat containing 25)
- LST1 (leukocyte specific transcript 1)
- LY6G6E (lymphocyte antigen 6 family member G6E (pseudogene))
- LY6G6F (lymphocyte antigen 6 family member G6F)
- MCEMP1 (mast cell expressed membrane protein 1)
- MEFV (MEFV innate immunity regulator, pyrin)
- MNDA (myeloid cell nuclear differentiation antigen)
- MYO1F (myosin IF)
- NCF1 (neutrophil cytosolic factor 1)
- NFAM1 (NFAT activating protein with ITAM motif 1)
- NFE2 (nuclear factor, erythroid 2)
- NKG7 (natural killer cell granule protein 7)
- NLRP12 (NLR family pyrin domain containing 12)
- P2RX1 (purinergic receptor P2X 1)
- PADI4 (peptidyl arginine deiminase 4)
- PF4 (platelet factor 4)
- PF4V1 (platelet factor 4 variant 1)
- PPBP (pro-platelet basic protein)
- PRAM1 (PML-RARA regulated adaptor molecule 1)
- PROK2 (prokineticin 2)
- PTCRA (pre T cell antigen receptor alpha)
- RASGRP4 (RAS guanyl releasing protein 4)
- RETN (resistin)
- RGS18 (regulator of G protein signaling 18)
- RNASE2 (ribonuclease A family member 2)
- S100A12 (S100 calcium binding protein A12)
- SIGLEC5 (sialic acid binding Ig like lectin 5)
- SIGLEC9 (sialic acid binding Ig like lectin 9)
- SLA2 (Src like adaptor 2)
- SLC11A1 (solute carrier family 11 member 1)
- SLFN14 (schlafen family member 14)
- TREM1 (triggering receptor expressed on myeloid cells 1)
- TREML1 (triggering receptor expressed on myeloid cells like 1)
- TREML4 (triggering receptor expressed on myeloid cells like 4)
- TSPAN32 (tetraspanin 32)
- TUBB1 (tubulin beta 1 class VI)

Gene set: Megakaryocyte (Mk) (id:405)
